# otopalatodigital syndrome type 1

Organism: Danio rerio
Source: Alliance of Genome Resources disease annotations
Evidence codes: IEA electronic annotation

An otopalatodigital syndrome spectrum disorder characterized by cleft palate, mild skeletal anomalies including digital anomalies, and conductive deafness caused by ossicular anomalies that has material basis in heterozygous or hemizygous mutation in exon 3, 4, or 5 of the FLNA gene on chromosome Xq28.

Associated genes (1):
- flna (filamin A, alpha (actin binding protein 280)): implicated via orthology, IEA based on FLNA (Hsa)

Identifier: DOID:0111783
Synonyms: OPD1; OPD I SYNDROME; OPD syndrome 1; Opd Syndrome, Type 1; oto-palato-digital syndrome, type 1; oto-palato-digital syndrome, type I
Parent terms: is a X-linked dominant disease; is a otopalatodigital syndrome spectrum disorder
